Organism: Bos taurus
Source: Gene Ontology annotations
Aspect: biological process
Evidence codes: IEA electronic annotation

Genes annotated directly (3):
- DCHS1 (dachsous cadherin-related 1): involved in, IEA
- LOC539323 (protocadherin-23): involved in, IEA
- TCAP (titin-cap): involved in, IEA

Further genes annotated to more specific terms (196):
ACTA1, ACTA2, ACTB, ACTC1, ACTG1, ACTG2, ACVRL1, ADAM17, ADAMTS5, AHDC1, AIRE, ANKRD1, ARHGAP12, ARHGAP35, BMP10, BMP4, BMP7, BSG, BTBD7, CCDC40, CD44, CDC42, CELSR1, CITED1, COL5A1,
CRB2, CSNK2B, CTNNB1, CTSH, DAG1, DDR1, DEAF1, DLL1, DNAAF1, DSC1, DSP, DVL1, DVL2, EDNRA, EFEMP2, ENG, EOMES, FAT4, FGF1, FGF10, FGF2, FKBP1A, FLRT3, FOXC1, FOXF1,
FOXH1, FUZ, GATA3, GATA4, GATA5, GDF2, GJA1, GREB1, GREM1, HAND1, HBEGF, HES1, HEYL, HMGA2, HOXA11, HS3ST3A1, HS3ST3B1, IFT54, IHH, INTU, IRX1, IRX2, IRX3, ITGA5, ITGA8,
KDF1, KDM6B, KDR, KLHL3, KRT10, KRT12, KRT13, KRT14, KRT17, KRT19, KRT20, KRT23, KRT24, KRT25, KRT26, KRT27, KRT28, KRT35, KRT36, KRT37, KRT39, KRT40, KRT42, KRT71, KRT9,
LAMA1, LAMA5, LGR4, LMO4, LRG1, LRP2, MED1, MEF2C, MEGF8, MESP1, MESP2, MET, MICAL2, MKS1, MMP12, MMP14, MSGN1, MSN, MTHFD1L, MTSS1, MYH7, MYL2, MYLK, MYLK2, MYO9A,
NHERF1, NKD1, NKX3-1, NOG, NOTCH1, NOTCH2, NPHP3, NRARP, NRP2, OSR1, PAFAH1B1, PAK1, PAX2, PHACTR4, PKD1, PKD2, PLET1, PLXNB2, POU4F1, PRICKLE1, PRKACA, PROX1, PTCH1, RASIP1, RET,
RHBDF2, RHOA, RHOB, RHOC, ROBO2, RYR2, S1PR1, SALL1, SCRIB, SCX, SEMA3E, SH3BP1, SHOX2, SIX1, SIX2, SIX3, SLC39A12, SLIT2, SMAD2, SMAD7, SMO, SNAI1, SOX10, SOX17, SOX8,
SOX9, SYNE4, TBX18, TBX2, TBX20, TCF21, TFAP2A, TGFB1, TIE1, TIMELESS, TMEM59L, TNNI3, TOR1A, TRAF6, VANGL2, WDR1, WNK4, WNT10A, WT1, ZDHHC7, ZFPM2

GO term: tissue morphogenesis
The process in which the anatomical structures of a tissue are generated and organized.
Identifier: GO:0048729
Parent terms: is a anatomical structure morphogenesis; part of tissue development
Child terms with annotated genes: morphogenesis of an epithelium (153); optic vesicle morphogenesis (2); ectodermal digestive tract development (1); mesoderm morphogenesis (16); muscle tissue morphogenesis (27); Peyer's patch morphogenesis (1); ganglion morphogenesis (1); mesenchyme morphogenesis (19)
